# Fanconi anemia complementation group N

Organism: Danio rerio
Source: Alliance of Genome Resources disease annotations
Evidence codes: IEA electronic annotation

A Fanconi anemia that has material basis in compound heterozygous mutation in the PALB2 gene on chromosome 16p12.

Associated genes (1):
- palb2 (partner and localizer of BRCA2): implicated via orthology, IEA based on PALB2 (Hsa)

Identifier: DOID:0111094
Synonyms: FANCN
Parent terms: is a monogenic disease; is a Fanconi anemia
